# autosomal dominant nonsyndromic deafness 2A

Organism: Danio rerio
Source: Alliance of Genome Resources disease annotations
Evidence codes: IEA electronic annotation

An autosomal dominant nonsyndromic deafness that is characterized by high frequency progressive hearing loss and has material basis in mutation in the KCNQ4 gene on chromosome 1p34.2.

Associated genes (1):
- gjb3 (gap junction protein beta 3): implicated via orthology, IEA based on Gjb3 (Mmu)

Identifier: DOID:0110558
Synonyms: autosomal dominant deafness 2A; AUTOSOMAL DOMINANT NONSYNDROMIC HEARING LOSS 2A; DFNA2A; DFNA 2 nonsyndromic hearing loss; KCNQ4-related condition
Parent terms: is a autosomal dominant nonsyndromic deafness
